Organism: Aspergillus nidulans FGSC A4
Source: Gene Ontology annotations
Aspect: molecular function
Evidence codes: IEA electronic annotation

Genes annotated directly (1):
- pfy1 (profilin): enables, IEA

GO term: proline-rich region binding
Binding to a proline-rich region, i.e. a region that contains a high proportion of proline residues, in a protein.
Identifier: GO:0070064
Parent terms: is a protein binding
